# Intermediate Progenitor cell:Undefined

Organism: Homo sapiens
Source: Enrichr library CellMarker Augmented 2021
Set type: marker genes of a cell type
Resource: http://biocc.hrbmu.edu.cn/CellMarker/

Genes (98):
KCNA2 GNAO1 GLCCI1 DMRTC1B SBK1 TTBK1 TUBB4A NLGN3 EVL SLAIN1 ARK2C NELL2 ACSL6 PLEKHB1 GRIK3 PDZD4 ABAT PACSIN1 RUNDC3A KCNQ2 STMN4 ELAVL4 PCDH8 MYT1 ELAVL3
RAB11FIP4 CD8A RAB39B DTX1 EOMES DMRTC1 DCX RNF157 CPLX2 CTNND2 PAK5 SLC32A1 VSTM2B KIF21B RTP5 NAP1L2 ATP1A3 CYFIP2 SLC4A10 RTN1 JAKMIP1 ASCL1 JAKMIP2 FRMPD3 HPCAL4
PPP2R2B XKR7 INSM1 NOL4 NXPH1 KIF5C KCNA3 JPH4 SORCS3 NCAN FBXL16 B3GAT1 SCRT2 CDK5R1 CNR1 CAMK4 CACNA1I XCL2 ABCD2 CELF3 CACNA2D2 FXYD7 DSCAML1 PITPNC1 SOX1
RFX4 RASGRP1 SEZ6L OTUD7A SSTR3 KCNH8 BEX5 CACNA1E C12orf42 C4orf50 DISP3 LRFN2 RGS8 TBX21 SLIT1 SPOCK2 ZCCHC18 BTBD17 DLGAP3 TERF2IP CARMIL3 BCL11B ACTL6B
